positive regulation of deadenylation-independent decapping of nuclear-transcribed mRNA
Mus musculus, Gene Ontology annotations

Any process that activates or increases the frequency, rate or extent of deadenylation-independent decapping of nuclear-transcribed mRNA.

Identifier: GO:1901835
Synonyms: activation of deadenylylation-independent decapping; positive regulation of deadenylylation-independent decapping; up regulation of deadenylation-independent decapping of nuclear-transcribed mRNA; up regulation of deadenylylation-independent decapping; up-regulation of deadenylation-independent decapping of nuclear-transcribed mRNA; up-regulation of deadenylylation-independent decapping
Parent terms: is a positive regulation of mRNA catabolic process; is a regulation of deadenylation-independent decapping of nuclear-transcribed mRNA
Regulates: positively regulates deadenylation-independent decapping of nuclear-transcribed mRNA
Aspect: biological process
Evidence codes: IEA electronic annotation; ISO sequence orthology; ISS sequence or structural similarity

Genes annotated directly (1):
- Zfp36 (zinc finger protein 36): involved in, ISS; IEA; ISO
